T12 vertebral cartilage condensation
Mus musculus, Alliance of Genome Resources curated wild-type expression

Identifier: EMAPA:19380
Parent terms: is a thoracic vertebral cartilage condensation
Aspect: anatomical structure

Genes expressed here (6):
- Hoxa5 (homeobox A5): (TS20, RNA in situ) PMID:9603431; (TS20, RNA in situ) PMID:1976088
- Hoxd8 (homeobox D8): (TS20, RNA in situ) PMID:1982431
- Hoxb6 (homeobox B6): (TS19, RNA in situ) PMID:8104549
- Hoxc5 (homeobox C5): (TS20, RNA in situ) PMID:1976088
- Hoxc9 (homeobox C9): (TS20, RNA in situ) PMID:9242489
- Pax1 (paired box 1): (TS20, RNA in situ) PMID:8625838
